Organism: Mus musculus
Source: miEAA, GO Annotations indirect mature

microRNAs (1):
mmu-miR-9-5p

microRNA set: equatorial microtubule organizing center (GO:0000923)
